SMRT 22465074 ChIP-Seq MACROPHAGES Mouse
Mus musculus, Enrichr library ChEA 2022

Study: PMID:22465074
Set type: target genes near binding peaks of a transcription factor in ChIP experiments
Resource: https://maayanlab.cloud/chea3/

Genes (1580):
Aak1, Abca9, Abcc1, Abcd2, Abcg1, Abcg2, Abi1, Abi2, Abl1, Acaa2, Acadm, Accsl, Acer3, Acin1, Acot7, Acp2, Actb, Actn1, Actr2, Actr3, Actr6, Acvr1c, Acy1, Adam17, Adamts6,
Adap2, Adcy9, Add3, Adipoq, Adnp, Adora2b, Adra1a, Adrb2, Aff4, Aftph, Agps, Agtpbp1, Aif1, Aifm2, Aifm3, Aim2, Akap10, Akap5, Akap6, Akap7, Akap8, Alcam, Aldh2, Aldh9a1, Aldoc,
Alkbh5, Alox12, Alox5ap, Alpk1, Alpk2, Ambp, Ampd3, Amz2, Ang, Angptl3, Angptl4, Ankfy1, Ankrd11, Ankrd33b, Ankrd44, Ankzf1, Aoah, Ap1s3, Ap2s1, Ap3d1, Apc, Aph1b, Api5, Aplnr, Apoa2,
Arap1, Arf1, Arfip1, Por, Arg1, Arg2, Arhgap15, Arhgap17, Arhgap18, Arhgap22, Arhgap27, Arhgap30, Arhgap31, Arhgap9, Arhgdia, Arhgef2, Arhgef4, Arhgef6, Arid3a, Arid5a, Arih1, Arl14, Arl4a, Arl4d, Arl5c,
Arl8a, Armc3, Armc7, Arpc2, Arrb2, Arsg, Asgr2, Asph, Atad2b, Atf3, Atg10, Atg16l1, Atg4c, Atn1, Atox1, Atp13a2, Atp13a3, Atp6ap1, Atp6v0a1, Atp6v0c, Atp6v1g3, Atp8a1, Atp8b4, Atrnl1, Atxn1,
Atxn3, Aurkb, Avl9, Avpi1, Azin1, B3gnt2, B4galnt1, B4galt3, B4galt5, B4galt7, B9d2, Bahcc1, Baiap2, Basp1, Baz1b, Baz2b, Bbs10, Bcl2, Bcl2l11, Bcl3, Bcl6, Bclaf1, Bend6, Bhlha15, Bin1,
Bin3, Bivm, Bmp2, Bnc2, Bnip2, Bnip3l, Bola2, Bpgm, Braf, Brd2, Brd4, Brd8, Bri3bp, Btbd17, Btbd19, Btg1, Btg2, Bub1, C2cd2l, C4b, Cab39, Cabyr, Caln1, Camk1, Camk1d,
Camk2d, Camta1, Canx, Capn10, Capn7, Capn8, Capns1, Cpb1, Carhsp1, Casp2, Casp3, Casp7, Casp8, Cast, Cat, Cbfb, Cbl, Cbr3, Ccar1, Ccdc112, Ccdc134, Ccdc42, Ccdc86, Ccdc88a, Ccl2,
Ccl3, Ccl4, Ccl5, Ccl7, Ccng2, Ccnh, Ccni, Ccnjl, Ccno, Ccnt2, Cd14, Cd180, Cd244a, Cd274, Cd28, Cd300a, Cd300e, Cd300lb, Cd300ld, Cd300lf, Cd33, Cd37, Cd40, Cd44, Cd47,
Cd48, Cd52, Cd53, Cd69, Cd80, Cd84, Cd86, Cdc40, Cdc42, Cdc42ep4, Cdca7, Cdh3, Cdhr4, Cdk12, Cdk13, Cdk14, Cdk17, Cdk18, Cdk4, Cdk6, Cdk9, Cdkn1a, Cds2, Ceacam18, Cebpa,
Cebpd, Cebpe, Cenpo, Cep192, Cep350, Cep70, Cerk, Cfh, Cflar, Cggbp1, Ch25h, Chadl, Chchd7, Chd3, Chic2, Chka, Chmp1b, Chpf, Chpt1, Chrac1, Chrm5, Chst11, Cisd2, Cisd3, Cited2,
Cks2, Cldn3, Clec10a, Clec1b, Clec4d, Clec5a, Clec7a, Clic1, Clint1, Cln8, Clock, Clp1, Clptm1l, Clrn1, Clta, Cltb, Cltc, Cmklr1, Cmtm3, Cmtm5, Cmtm7, Cnga3, Cnksr3, Cnnm2, Cnot8,
Cnrip1, Cntrob, Cobll1, Cog7, Col19a1, Cops4, Copz1, Coq5, Coro1a, Coro1b, Coro7, Cox6a2, Cox7a2, Cp, Cpeb4, Cpsf3, Creb1, Creg1, Crispld1, Crk, Crlf2, Crlf3, Cry1, Cry2, Cryl1,
Csf1r, Csf2, Csk, Csnk1a1, Csrp1, Cst3, Cst7, Cstl1, Ctla4, Ctr9, Ctsb, Ctsd, Ctsl, Ctss, Ctsz, Cttnbp2nl, Cul2, Cutc, Cx3cr1, Cxcl1, Cxcl16, Cxcl2, Cxcr4, Cyb561d1, Cyb5r1,
Cyb5r3, Cybb, Cybrd1, Cyfip2, Cyp27a1, Cyp2s1, Cyp7a1, Cyth1, Cytip, Cyth4, Dab2, Dbnl, Dcaf11, Dcaf8, Dck, Dcp2, Dct, Dctn4, Ddi2, Ddit3, Ddo, Ddx17, Ddx23, Ddx31, Ddx59, Ddx60,
Dedd, Def8, Degs1, Degs2, Dennd1b, Dennd2c, Dennd4b, Denr, Dgat1, Dgkd, Dgkg, Dgkz, Dhcr24, Dhfr, Dhrs11, Dhx16, Dhx33, Dhx9, Disc1, Dlst, Dmpk, Dmxl1, Dna2, Dnaja1, Dnajb12,
Dnajb6, Dnajc14, Dnajc15, Dnajc27, Dock10, Dock2, Dock4, Dock7, Dock8, Dohh, Dok2, Dok3, Dot1l, Dpp9, Dpy19l4, Dr1, Dram1, Drc8, Drd3, Dse, Dtnbp1, Dtymk, Dusp22, Dusp28, Dusp3,
Dusp5, Dusp6, Dusp7, Dync1i2, Dyrk3, E2f8, Edn1, Eea1, Efna2, Ehbp1l1, Eif1, Eif2ak3, Eif4a1, Eif4g3, Eif5, Eif5b, Elf1, Elk4, Elmo1, Eml5, Emp3, Eng, Enpp4, Entpd1, Entpd4,
Ephx1, Eral1, Ercc4, Ercc5, Ercc6, Erlin1, Erlin2, Erp27, Etaa1, Ets2, Etv1, Etv5, Exoc3, Extl3, Eya1, F11r, F12, F5, F7, Fam110b, Fam111a, Fam117b, Fam13b, Fam162a, Fam168b,
Fam171a1, Fam174a, Fam20c, Fam3c, Fam43a, Fam72a, Fam78a, Fancc, Fap, Farsb, Fbxl20, Fbxo11, Fbxo33, Fbxw11, Fbxw2, Fcer1g, Fcgr2b, Fcrlb, Fech, Ferd3l, Fermt3, Fez2, Fgd2, Fgd3, Fig4,
Fip1l1, Fis1, Fkbp1b, Flna, Flrt2, Flywch2, Fmnl1, Fmo4, Fnbp1, Fnbp4, Fndc3a, Fnip1, Fnip2, Folr2, Fosb, Fosl2, Fpr1, Fst, Fubp1, Fyttd1, Fzd7, G0s2, Gab2, Gadd45b, Gadd45g,
Galc, Galnt6, Gas2l3, Gas7, Gatm, Gbe1, Gbp3, Gcm1, Gde1, Gdf15, Gga1, Gga3, Ggnbp2, Ggt5, Gimap1, Glb1, Glipr1, Glis3, Gltp, Glul, Gmeb2, Gmfg, Gna13, Gnb2, Gngt2,
Gns, Gopc, Got1, Gpbp1, Gpcpd1, Gpnmb, Gpr135, Gpr150, Gpr18, Gpr55, Gpr65, Gprc5c, Gprc6a, Gpsm3, Gpx4, Grb2, Grk5, Grk6, Grn, Grpel2, Gsc, Gse1, Gsg1, Gsk3b, Gstm1,
Gsto2, Gstt2, Gsx1, Gtf2a1, Gtf2b, Gtf2e2, Gtf2h2, Gtf2i, Gtpbp2, Gtpbp8, Gypc, Haao, Hal, Hcfc2, Ppox, Hdac10, Heatr1, Hectd2, Herc1, Herc3, Hexa, Hexim1, Hhex, Hivep1, Hivep2,
Hjurp, Hk3, Hlx, Hmga1, Hmgxb3, Hmox2, Hnrnpm, Hnrnpu, Cpd, Hoxb4, Hpcal1, Hsd17b11, Hsp90b1, Hspa12b, Hspbap1, Htr2b, Htra4, Icam2, Ier2, Ier5, Ier5l, Ifitm5, Ifna14, Ifna4, Ifnar1,
Ifnar2, Ifngr1, Ifngr2, Ift57, Igfbp4, Igsf6, Igsf8, Ikbke, Ikzf1, Il10, Il10rb, Il1b, Il1r2, Il1rl2, Il1rn, Il2, Il23a, Il6st, Il7r, Immp2l, Impa2, Ing3, Ing4, Inhbe, Ino80,
Inpp1, Inpp5d, Inpp5f, Insl5, Ints12, Ints6, Ip6k2, Ipcef1, Ipmk, Ipo11, Ipo13, Ipo4, Ipo9, Iqsec1, Irak3, Irf1, Irf5, Irf9, Iscu, Isg15, Isl1, Islr2, Itch, Itga4, Itgae,
Itgav, Itgb2, Itgb3, Itih1, Itm2c, Itpka, Itpkb, Itpripl1, Itsn1, Jag1, Jak2, Jarid2, Jazf1, Jdp2, Jun, Kcna2, Kcnc2, Kcnh7, Elk3, Kcnip3, Kcnk13, Kcnk4, Kcnk7, Kctd12, Kctd7,
Kdm6b, Khk, Khnyn, Kif23, Kif3c, Klf10, Klf13, Klf16, Klf2, Klf9, Klhdc1, Klhl12, Klhl17, Klhl28, Klhl6, Kpna3, Krt84, L3mbtl3, Lactb2, Lalba, Lamp1, Laptm4a, Larp1, Lbh, Lbr,
Lcor, Lgals1, Lgals3, Lgals9, Lgmn, Lhx1, Lhx9, Limd1, Limd2, Tgs1, Litaf, Lman1, Lpar6, Lpcat2, Lpxn, Lrch1, Lrch4, Lrp10, Lrp1b, Lrp5, Lrrc20, Lrrc25, Lrrc43, Lrrc58, Lrrc63,
Lrrc66, Lrrc8d, Lrrfip2, Lrrk2, Lsm2, Lsm4, Lst1, Ltb, Ltb4r2, Ltbp1, Luzp4, Ly9, Ly96, Lysmd1, Madd, Maff, Mafg, Manf, Mansc1, Map2k3, Map3k5, Map3k6, Map3k8, Map4k2, Map4k3,
Map4k5, Mapk14, Mapkapk3, Mapre2, Marcks, Mblac1, Mdh1, Mdh2, Mdm2, Me2, Med11, Med13, Med16, Med21, Med31, Med7, Med9, Mef2a, Mef2c, Mef2d, Mefv, Megf8, Mepce, Mertk, Metap1,
Metrnl, Mfhas1, Mga, Mgat4a, Mgat5, Mgst2, Mgst3, Mib1, Mical1, Midn, Mis12, Mkks, Mknk1, Mlec, Mlxip, Mmd, Mmp14, Mmp19, Mmp28, Mnt, Mocos, Mocs1, Mpeg1, Mpst, Mpv17,
Mr1, Mrc1, Mrpl11, Mrpl30, Mrpl45, Mrpl52, Ms4a1, Ms4a7, Msh5, Psap, Mthfd2, Mtmr14, Mtmr3, Mtmr4, Mtrf1l, Mtus1, Muc20, Mx1, Mx2, Mybpc3, Mybph, Myd88, Myh9, Myl6b, Mylip,
Myo18a, Nmi, Myo1g, Mzf1, N4bp1, N4bp2l1, Naa35, Naaa, Nab1, Nab2, Nadk, Naif1, Napa, Nbr1, Ncaph2, Ncf2, Ncf4, Nckap1, Nckap1l, Nckap5l, Ncln, Ncoa3, Ncoa4, Ncoa7, Ncstn,
Ndst1, Ndst2, Ndufs4, Ndufs8, Nedd4, Nek6, Nek9, Neurl3, Nfat5, Nfatc1, Nfe2, Nfic, Nfkb2, Nfkbie, Nfkbiz, Nfya, Nherf1, Nicn1, Ninj1, Nipal1, Nkain4, Nlrp3, Nmd3, Nmt1, Nnt,
Nod2, Myc, Nos1ap, Notch2, Notch4, Npas2, Cnp, Nptn, Nqo2, Nr1d1, Nr1d2, Nr2c1, Nr4a2, Sf1, Nras, Nrg2, Nrp1, Nsf, Nsmaf, Nsun3, Nt5c2, Nt5dc1, Nt5dc2, Nts, Nuak2,
Nub1, Nudt7, Nudt9, Numbl, Nup54, Nus1, Ogfrl1, Olfml3, Ooep, Orai1, Orm1, Osbpl3, Osm, Otos, Otud7b, Oxsm, P2rx6, P2ry13, P4ha1, Pa2g4, Pacs2, Pak1ip1, Papln, Pard3b, Parl,
Parp1, Parp3, Parvg, Pask, Patl1, Patz1, Pax6, Pbx2, Pcbd2, Pcbp2, Pcf11, Pcgf3, Pcnp, Pde6a, Pde6d, Pdgfa, Pdk2, Pdlim5, Pdlim7, Pdpk1, Pdxk, Pdzd8, Pecam1, Pef1, Peli1,
Per1, Pes1, Pfkp, Pgk1, Pgs1, Phc2, Phf12, Phf14, Phf20l1, Phlda1, Phospho1, Pi4k2a, Pid1, Pign, Pih1d2, Pik3cg, Pik3ip1, Pik3r5, Pik3r6, Pim1, Pim3, Pip4k2a, Pitpnc1, Pak1, Pkn1, Pkn2,
Pla2g4a, Plac8, Plau, Plbd1, Pld4, Plec, Plek2, Plekha3, Plekhm3, Plekho2, Plk2, Plod1, Plxdc1, Plxnb2, Pnpla8, Pnrc1, Pnrc2, Pofut4, Pogz, Polm, Polr2a, Polr3gl, Pon2, Pou2f2, Ppard,
Ppdpf, Ppfibp1, Ppia, Ppil3, Ppil4, Ppip5k2, Ppm1a, Ppm1d, Ppm1m, Ppp1cb, Ppp1r10, Ppp1r11, Ppp1r12a, Ppp1r12c, Ppp1r15b, Ppp1r3e, Ppp1r9b, Ppp2ca, Ppp2r5a, Ppp2r5c, Ppp5c, Pptc7, Pram1, Prdm9, Prdx1,
Prex1, Prkaa1, Prkag2, Prkce, Prkch, Prkd3, Prmt5, Pros1, Prpf19, Prpf39, Prr15, Prrt1, Prss22, Prtn3, Psd4, Psen2, Psma6, Psma7, Psmc2, Psmc3ip, Psmc6, Psmd1, Psmd12, Psme2, Psme4,
Pstpip1, Ptcd2, Ptdss1, Pten, Ptger2, Ptgr1, Ptgs2, Ptk2, Ptms, Ptp4a1, Ptpn22, Ptpn7, Ptprc, Pxk, Pmp22, Pycard, Pygo2, Qpct, Qser1, R3hdm2, Rab10, Rab11a, Rab11fip2, Rab21, Rab2a,
Rab30, Rab32, Rab3gap2, Rab43, Rab5a, Rab5b, Rab5c, Rabep1, Rabggta, Rad17, Raf1, Rag2, Ralb, Ranbp10, Ranbp2, Ranbp9, Rap1a, Rap1b, Rapgef4, Raph1, Rarg, Rasa1, Rasa4, Rasgrp2, Rasgrp3,
Rassf1, Rassf3, Rbl1, Rbpms, Rc3h1, Rcc2, Pan2, Reep3, Rel, Rell1, Retnlb, Rffl, Rfx5, Rgl1, Rgl2, Rgs1, Rgs18, Rgs2, Rgs7bp, Rhbdd3, Rhbdf2, Rhcg, Rhob, Rhobtb1, Ric8b,
Rictor, Rilpl2, Riok3, Ripk1, Rmnd5a, Rmnd5b, Rnasel, Rnf13, Rnf130, Rnf145, Rnf146, Rnf149, Rnf166, Rnf19a, Rnf19b, Rnf217, Rnf38, Rnf41, Rnf5, Rnft1, Rnpep, Rpe, Rpl27a, Rpl41, Rps12,
Rps29, Rps6ka2, Rps6kc1, Rras, Rrbp1, Rrp1, Rsbn1, Rtkn2, Rtn4, Rtp4, Rundc1, Runx2, Rwdd1, Rxfp4, Rxrb, Rybp, S100a4, Sack1f, Sall3, Samd8, Sap30, Sar1b, Sart1, Sash3, Sbf2,
Sbno2, Scamp5, Scarb2, Scml4, Scrt2, Sdc1, Sdc3, Sdc4, Sdccag8, Sec11c, Sec63, Sema4a, Sema4c, Senp1, Serpinb10, Serpinb12, Serpinb13, Serpinb2, Serpinb5, Serpinb8, Wbp4, Sfpq, Sfrp4, Sft2d2, Sgk1,
Sgpl1, Sgsh, Sgsm3, Sgta, Sh2b2, Sh2b3, Sh3bp2, Sh3bp4, Sh3kbp1, Sh3pxd2b, Shc1, Shkbp1, Shoc2, Siah2, Siglec1, Sik1, Sir2l1, Sirpa, Skap1, Skil, Slamf6, Slamf8, Slamf9, Slc11a1, Slc11a2,
Slc12a7, Slc13a1, Slc15a4, Slc16a13, Slc16a7, Slc22a4, Slc25a10, Slc25a13, Slc25a17, Slc25a27, Slc25a3, Slc25a44, Slc26a6, Slc29a1, Slc29a3, Slc2a5, Slc2a6, Slc2a9, Slc30a5, Slc35f5, Slc36a1, Slc36a2, Slc37a3, Slc38a12, Slc38a2,
Slc38a6, Slc40a1, Slc43a2, Slc43a3, Slc44a1, Slc6a19, Slc6a4, Slc6a8, Lat2, Slc9a9, Slco5a1, Slfn5, Smad6, Smad7, Smap2, Smg7, Smoc1, Smpdl3a, Smurf1, Snai3, Snapc5, Snrpa, Snrpb, Snrpd3, Sntb2,
Snx2, Snx24, Snx3, Snx32, Soat1, Soat2, Socs1, Socs2, Socs5, Xdh, Sorl1, Sort1, Sos2, Sost, Spag1, Spag7, Spata1, Spef2, Spg21, Sphk2, Spink13, Spns1, Spop, Spred1, Spred2,
Sptlc2, Sqstm1, Srd5a3, Srf, Srgap2, Srgn, Srp19, Srrd, Ssbp4, Ssh2, Sstr4, St3gal1, St3gal5, St6galnac4, St6galnac6, St8sia4, Stac2, Stag2, Stambpl1, Stard3, Stard4, Stat1, Stat4, Stat6, Stim2,
Stk24, Stk3, Stk38, Stom, Strn3, Stx11, Stx6, Susd1, Synj1, Synrg, Sys1, Taar2, Taar9, Tab1, Tab2, Tac4, Tacstd2, Tada1, Taf1d, Tagln2, Tal1, Tal2, Tapt1, Tatdn2, Tbc1d13,
Tbc1d15, Tbc1d20, Tbc1d22a, Tbc1d5, Tbc1d9, Tbce, Tbkbp1, Tbpl1, Tcf12, Tcirg1, Tcn2, Tcp11l2, Tecpr1, Teddm1a, Tekt3, Tex12, Tgfbi, Tgfbrap1, Tgif1, Tgm2, Thap6, Thrb, Tial1, Tifa, Tifab,
Tinag, Tk1, Tle1, Tle3, Tle4, Tln1, Tlr1, Tlr5, Tlr6, Tlr7, Tlx1, Tm4sf1, Tm4sf19, Tm6sf1, Tmbim4, Tmbim6, Tmc6, Tmcc3, Tmco6, Tmed10, Tmem100, Tmem106a, Tmem107, Tmem11, Tmem131,
Tmem135, Tmem167b, Tmem170b, Tmem171, Tmem185b, Tmem209, Tmem229b, Tmem37, Tmem40, Tmem63a, Tmem72, Tmf1, Tmigd1, Tmsb10, Tmsb4x, Tmtc4, Tnf, Tnfaip3, Tnfaip8, Tnfaip8l2, Tnfrsf13b, Tnfrsf14, Tnfrsf17, Tnfsf13, Tnfsf18,
Tnfsfm13, Tnip1, Tob2, Top3a, Tor1aip1, Tpcn2, Tpra1, Tra2b, Traf3, Traf3ip3, Traf5, Trappc3, Trem1, Treml2, Trhr, Trib1, Trim13, Trim14, Trim16, Trim47, Trim65, Trim69, Trim8, Trmt61a, Trmu,
Trpc1, Trpm2, Trpm5, Trps1, Tspan13, Tspan14, Tspan8, Tspyl1, Tssk6, Ttc17, Ttc32, Ttc33, Ttc39a, Ttc39c, Ttll4, Tuba1b, Tuba1c, Tuba4a, Tubb2a, Tubb6, Tug1, Twf1, Txlnb, Txn2, Txnip,
Uap1, Ubb, Ubc, Ube2d1, Ube2d3, Ube2e2, Ube2f, Ube2j2, Ube2r2, Ube2w, Ublcp1, Ubtd1, Ubxn4, Uggt1, Ugp2, Uhrf2, Unc13d, Unc5b, Upk1b, Usf1, Usp15, Usp40, Vamp4, Vamp8, Vapa,
Vat1, Vav2, Vav3, Vcan, Vcpip1, Vdac1, Vezf1, Vps13a, Vps13b, Vps26a, Vps53, Vta1, Wac, Wdfy2, Wdfy4, Wdr26, Wdr3, Wdr37, Wdr5, Wdr91, Wipf1, Xpa, Xpo1, Xpo7, Ypel2,
Zbtb32, Zbtb40, Zbtb41, Zbtb7a, Zc3h12a, Zc3h12d, Zc3h4, Zdhhc20, Zfand5, Zfat, Zfc3h1, Zfp36l1, Zfp62, Zfyve1, Zfyve16, Zhx3, Zik1, Zmat5, Zmiz1, Zmym2, Zmynd12, Znrf1, Znrf2, Znrf3, Sp2,
Zscan29, Zswim5, Zzef1
